# lung ciliated cell differentiation

Organism: Gallus gallus
Source: Gene Ontology annotations
Aspect: biological process
Evidence codes: IEA electronic annotation; ISS sequence or structural similarity

The process in which a relatively unspecialized cell acquires specialized features of a lung ciliated cell. A lung ciliated cell is a specialized lung epithelial cell that contains cilia for moving substances released from lung secretory cells.

Genes annotated directly (1):
- NFIB (nuclear factor I B): involved in, IEA; ISS

Identifier: GO:0061141
Parent terms: is a lung epithelial cell differentiation; is a multi-ciliated epithelial cell differentiation
